# MAP3K9

Organism: Homo sapiens
Source: miEAA, NPInter mature

microRNAs (53):
hsa-miR-106a-3p, hsa-miR-106b-3p, hsa-miR-1197, hsa-miR-125a-3p, hsa-miR-125b-1-3p, hsa-miR-1275, hsa-miR-1287-5p, hsa-miR-1291, hsa-miR-130a-3p, hsa-miR-130b-3p, hsa-miR-146b-3p, hsa-miR-148a-3p, hsa-miR-148b-3p, hsa-miR-152-3p, hsa-miR-17-3p, hsa-miR-188-3p, hsa-miR-205-3p, hsa-miR-20a-3p, hsa-miR-20b-3p, hsa-miR-27a-3p, hsa-miR-298, hsa-miR-301a-3p, hsa-miR-301b-3p, hsa-miR-3137, hsa-miR-3158-3p,
hsa-miR-3170, hsa-miR-328-3p, hsa-miR-339-5p, hsa-miR-361-3p, hsa-miR-3666, hsa-miR-374a-3p, hsa-miR-422a, hsa-miR-4295, hsa-miR-4319, hsa-miR-449c-3p, hsa-miR-454-3p, hsa-miR-488-3p, hsa-miR-519a-3p, hsa-miR-519b-3p, hsa-miR-519c-3p, hsa-miR-519d-3p, hsa-miR-520g-3p, hsa-miR-520h, hsa-miR-526b-3p, hsa-miR-609, hsa-miR-615-3p, hsa-miR-621, hsa-miR-658, hsa-miR-663b, hsa-miR-6866-3p,
hsa-miR-762, hsa-miR-765, hsa-miR-93-3p
